# carbohydrate transmembrane transport

Organism: Mus musculus
Source: miEAA, miRPathDB GO Biological process mature

microRNAs (3):
mmu-miR-141-3p, mmu-miR-142a-5p, mmu-miR-186-5p
